Organism: Homo sapiens
Source: Human Reference Atlas ASCT+B tables
Organ: urethra male

Gene markers (3):
- PDGFRA (platelet derived growth factor receptor alpha)
- APOD (apolipoprotein D)
- STC1 (stanniocalcin 1)

Cell type: new cell type, urethra male
Located in: Periepithelial fibroblast of prostatic urethra
